PMC1571066__F2
Homo sapiens, Harmonizome dataset PFOCR Pathway Figure Associations 2024

TGFB superfamily signalling pathway (see text for explanation) (Pathway Figure Optical Character Recognition, )

Study: PMC1571066
Link: https://pfocr.wikipathways.org/figures/PMC1571066__F2.html
Set type: pathway
Association: protein-pathway associations extracted from figures in published literature
Measurement: association by literature curation

Genes (7):
SMAD1 SMAD2 SMAD3 SMAD4 SMAD5 SMAD6 SMAD7
